4th branchial groove ectoderm
Mus musculus, Alliance of Genome Resources curated wild-type expression

Identifier: EMAPA:16762
Parent terms: is a branchial groove ectoderm; part of 4th branchial groove
Aspect: anatomical structure

Genes expressed here (1):
- Hoxb3os (homeobox B3 and homeobox B2, opposite strand): (TS17, RNA in situ) PMID:7635047
